# epidermal cell fate specification (GO:0009957)

Organism: Mus musculus
Source: miEAA, GO Annotations indirect mature

microRNAs (14):
mmu-miR-34c-5p mmu-miR-425-5p mmu-miR-139-5p mmu-miR-146b-5p mmu-miR-190a-5p mmu-miR-146a-3p mmu-miR-181a-5p mmu-miR-146a-5p mmu-miR-380-3p mmu-miR-133a-5p mmu-miR-34a-5p mmu-miR-34a-3p mmu-miR-758-3p mmu-miR-9-5p
